protein C inhibitor-KLK3 complex
Sus scrofa, Gene Ontology annotations

A heterodimeric protein complex that contains protein C inhibitor (SERPINA5) and prostate-specific antigen (KLK3); formation of the complex inhibits the serine protease activity of prostate-specific antigen.

Identifier: GO:0036029
Synonyms: PCI-KLK3 complex; plasma serine protease inhibitor-KLK3 complex; protein C inhibitor-kallikrein-3 complex; protein C inhibitor-prostate-specific antigen complex; serpin A5-KLK3 complex; SERPINA5-KLK3 complex
Parent terms: is a serine protease inhibitor complex
Aspect: cellular component
Evidence codes: IEA electronic annotation

Genes annotated directly (1):
- SERPINA5 (serpin family A member 5): part of, IEA
